Organism: Mus musculus
Source: Gene Ontology annotations
Aspect: molecular function
Evidence codes: IEA electronic annotation

Genes annotated directly: enables, IEA (6):
Acot13 Acot11 Acot12 Acot8 Acaa2 Acot9

Further genes annotated to more specific terms (1):
Hibch

GO term: short-chain fatty acyl-CoA hydrolase activity
Catalysis of the reaction: a short-chain fatty acyl-CoA + H2O = a short fatty acid + CoA + H+. A short-chain fatty acid has an aliphatic tail of less than 6 carbons.
Identifier: GO:0141126
Parent terms: is a fatty acyl-CoA hydrolase activity
Child terms with annotated genes: 3-hydroxyisobutyryl-CoA hydrolase activity (1)
